Gene set: OSRC2
Species: Homo sapiens
Database: Harmonizome dataset DepMap CRISPR Gene Dependency
Description: Renal Clear Cell Carcinoma cell line (Cancer Dependency Map)
Link: https://depmap.org/portal/cell_line/ACH-000159
Set type: cell line
Association: gene-cell line associations by sensitivity of cell line to gene knockdown
Measurement: relative cell proliferation

Genes (176):
EPAS1, KLK6, PTPN18, UBALD1, IP6K2, RTP3, CCNI2, LDLRAD4, FAM13C, MYO3B, CCS, CNDP1, FADS6, PAX8, MTHFD1L, TAS2R46, PPP3R2, MST1R, C19orf33, PIK3CB, FSD2, SURF2, TTYH2, CARD10, ADH7,
PPIAL4G, OR4K2, POTEM, ZDHHC11, PRM2, PTN, UGT2B28, GPR174, GALNS, SLC16A11, PDX1, SACK1F, OR51Q1, GNB2, ARHGEF4, USP17L13, MS4A8, TMPRSS2, ACOT12, PARP16, TCF7L1, TET2, ZNF394, CADM4, ZNF843,
TRMT44, KCNS2, OR5AN1, PLSCR2, CELF4, MYH1, ALX3, ZFP37, GBP4, HNF1B, RNFT2, HSD17B4, SECISBP2, DCUN1D3, TTC21A, SLC39A11, ARHGEF1, BCL10, PSG4, RIMS4, AKAP11, PHF11, TECPR1, NTRK1, ZNF343,
C19orf18, KRTAP9-9, LRRC59, PMEPA1, TMEM95, PEX6, RNASE3, GSX1, BRSK2, GAS2, RNF215, TMEM62, PROC, ZFR2, ARHGEF39, MAN1A2, CCSER2, MMP20, LEMD3, GPSM3, HOXD4, ADNP, NTHL1, PCDHAC2, SCP2,
HVCN1, PILRB, FTMT, CLCNKB, CDH2, GALNT14, CORO1C, ASRGL1, FGF14, GC, CHODL, MORC1, SPATA13, ZNF333, TMEM14A, HEXIM2, FBP1, OR56A3, CHP2, FOXM1, SSH3, PEX19, ASPRV1, PTGR1, COA1,
TM2D1, SNX29, MMACHC, KLF15, HFM1, FBXO34, CALN1, EPS8L3, CCL3L3, ENTREP2, IDH3G, SYPL2, OR13C8, TTC33, LRRC8B, SLC28A2, AEBP1, ATP8A2, SCRN2, ZYG11A, TPM4, LRRC39, RNF130, EFNA5, SLC27A1,
NR1H3, SMIM14, JAZF1, NUPR2, LRRC31, PRKD1, WFIKKN2, HTR2A, SLC22A4, PAIP2B, ANG, PRKACG, WDR59, ECH1, WFDC1, GABBR1, ACOX1, SPMIP6, NAGA, LYPLA1, SYTL2, PCSK9, DUSP26, GMCL1, SOCS4,
NAB2
